Gene set: small GTPase mediated signal transduction (GO:0007264)
Species: Caenorhabditis elegans
Database: WormEnrichr library GO Biological Process AutoRIF Predicted zscore
Set type: genes predicted for the term from their co-expression with genes already linked to it

Genes (200):
abts-3, acy-1, acy-3, aex-3, apa-2, apl-1, atgp-1, attf-4, B0198.3, bam-2, blmp-1, bug-1, C02B10.3, C11E4.6, C26D10.6, C29H12.6, C34F6.10, camt-1, ccb-1, cdh-1, cfi-1, che-12, che-3, clip-1, cpna-5,
ctbp-1, daf-19, daf-5, ddr-2, dep-1, dgk-1, DH11.5, dip-2, dlk-1, dnbp-1, dyc-1, dyn-1, dys-1, egl-15, egl-19, egl-2, egl-30, egl-44, egl-8, ephx-1, exc-5, exc-7, F10E7.9, F10G8.8, F25F8.1,
F26F12.3, F28C1.3, F28E10.1, F32B5.7, F33G12.6, F42C5.9, F43B10.1, F54E4.3, F57A8.1, fln-2, fmil-1, frm-3, frm-7, gbb-1, gfrl-1, gid-2, gpa-7, gpb-1, gpcp-1, H10E21.5, H11E01.3, hda-4, hif-1, hlb-1, hlh-30,
ilcr-1, inx-1, jac-1, jip-1, jmjd-3.1, jnk-1, jph-1, K02A6.3, K05F1.6, K09F5.6, kcc-2, kin-2, kin-29, klc-2, klp-4, kpc-1, lad-2, ldb-1, lev-10, lgc-39, lim-9, lin-14, lin-17, lin-2, lin-59,
M02E1.1, madd-2, magi-1, max-1, mig-10, mig-39, miz-1, mpz-1, ncam-1, nep-21, nhr-1, nhr-3, nlg-1, nlr-1, nrx-1, olrn-1, par-1, pde-4, pitp-1, plc-1, plx-2, ptp-1, ptp-3, qui-1, rbc-1,
rbf-1, rgs-6, rhgf-1, rig-1, rig-3, rpm-1, rrc-1, rsf-1, sad-1, scd-1, sem-4, shn-1, sipa-1, slo-1, sma-9, soc-2, spc-1, spv-1, sup-12, sup-37, syd-1, syd-2, syg-1, T13H5.1, T23F2.2,
T28D6.4, tag-278, tax-6, tmc-1, toca-1, tom-1, tpa-1, ttx-1, tub-2, unc-1, unc-10, unc-103, unc-104, unc-13, unc-14, unc-16, unc-18, unc-2, unc-33, unc-36, unc-41, unc-43, unc-44, unc-53, unc-64,
unc-68, unc-7, unc-70, unc-73, unc-79, unc-80, unc-82, unc-83, unc-9, vab-3, W03G11.4, W06H8.6, wdfy-3, wdr-62, Y43F8C.3, Y54G2A.26, Y64G10A.7, Y73F8A.5, zag-1, ZC190.4, zfh-2, zfp-1, ZK265.7, ZK287.1, zoo-1
